Phenotype: kidney microaneurysm
Species: Mus musculus
Database: Mouse Genome Informatics, Mammalian Phenotype annotations of single-gene genotypes
Description: focal dilation of arteriocapillary junctions in the kidney
Identifier: MP:0010451
Parent terms: is a abnormal kidney vasculature morphology; is a aneurysm

Genes whose perturbation gives this phenotype (5):
- Notch2 (notch 2): Notch2<tm1Grid>/Notch2<tm1Grid> PMID:11171333
- Apoe (apolipoprotein E): Apoe<tm1Unc>/Apoe<tm1Unc> PMID:12177238
- Lamc1 (laminin, gamma 1): Lamc1<tm1Umr>/Lamc1<tm1Umr> PMID:12015298
- Pdgfrb (platelet derived growth factor receptor, beta polypeptide): Pdgfrb<tm1Sor>/Pdgfrb<tm5Sor> PMID:11239463
- Pdgfb (platelet derived growth factor subunit B): Pdgfb<tm1Cbet>/Pdgfb<tm1Cbet> PMID:7958863
